Phenotype: dopaminergic PPM2 neuron
Species: Drosophila melanogaster
Database: FlyBase phenotype annotations (phenotypic class, or the anatomical structure affected)
Description: A dopaminergic neuron whose cell body is located in a cluster of approximately 8 cell bodies in the cortex of the posterior inferior medial protocerebrum of the adult brain (Mao and Davis, 2009). Different subtypes develop from the DM2, DM3 and DM4 neuroblasts (Ren et al., 2016).
Identifier: FBbt:00100217
Synonyms: DM cell cluster neuron; PPM2; PPM2 cluster neuron; TH-positive posterior medial cluster neuron 2
Parent terms: is a supraesophageal ganglion neuron; is a adult dopaminergic neuron; is a adult CNS neuron; part of adult brain

Genes whose perturbation gives this phenotype (5):
- Chchd2 (Coiled-coil-helix-coiled-coil-helix domain containing 2): Chchd2<null> (decreased number) PMID:31799427
- EndoB (Endophilin B): EndoB<4> (adult stage, decreased number) PMID:34933093
- iPLA2-VIA (calcium-independent phospholipase A2 VIA): iPLA2-VIA<null> (progressive) PMID:31548400
- Pink1 (PTEN-induced putative kinase 1): Pink1<B9> PMID:21151955; Pink1<B9> (decreased number) PMID:34244144; Pink1<B9> (decreased number) PMID:38092273; 1 more
- park (parkin): park<1> (decreased number) PMID:34244144
